regulation of interleukin-2 production
Sus scrofa, Gene Ontology annotations

Any process that modulates the frequency, rate, or extent of interleukin-2 production.

Identifier: GO:0032663
Synonyms: regulation of IL-2 production
Parent terms: is a regulation of cytokine production
Regulates: regulates interleukin-2 production
Child terms with annotated genes: negative regulation of interleukin-2 production (14); positive regulation of interleukin-2 production (18)
Aspect: biological process
Evidence codes: IEA electronic annotation

Genes annotated directly (1):
- IL17F (interleukin 17F): involved in, IEA

Further genes annotated to more specific terms (31):
- ANXA1 (annexin A1)
- CARD11 (caspase recruitment domain family member 11)
- CCR2 (C-C motif chemokine receptor 2)
- CD28 (CD28 molecule)
- CD34 (CD34 molecule)
- CLEC7A (C-type lectin domain containing 7A)
- FOXP3 (forkhead box P3)
- GBP1 (guanylate binding protein 1)
- GPR174 (G protein-coupled receptor 174)
- HAVCR2 (hepatitis A virus cellular receptor 2)
- HOMER2 (homer scaffold protein 2)
- HOMER3 (homer scaffold protein 3)
- IL1A (interleukin 1 alpha)
- IRF4 (interferon regulatory factor 4)
- KAT5 (lysine acetyltransferase 5)
- LAPTM5 (lysosomal protein transmembrane 5)
- MALT1 (MALT1 paracaspase)
- NR1H4 (nuclear receptor subfamily 1 group H member 4)
- PDE4B (phosphodiesterase 4B)
- PLCG2 (phospholipase C gamma 2)
- PRKD2 (protein kinase D2)
- PTPRC (protein tyrosine phosphatase receptor type C)
- SPTBN1 (spectrin beta, non-erythrocytic 1)
- STAT5A (signal transducer and activator of transcription 5A)
- STAT5B (signal transducer and activator of transcription 5B)
- STOML2 (stomatin like 2)
- TBX21 (T-box transcription factor 21)
- TNFAIP3 (TNF alpha induced protein 3)
- TRAF2 (TNF receptor associated factor 2)
- TRAF6 (TNF receptor associated factor 6)
- VSIG4 (V-set and immunoglobulin domain containing 4)
